Pentalagus furnessi: curated Gene Ontology annotations
Source: UniProt-GOA
Evidence codes: ISS sequence or structural similarity

mitochondrial inner membrane (cellular component, GO:0005743)
- MT-CYB (Cytochrome b): located in, ISS
